Organism: Mus musculus
Source: TISSUES (Jensen lab), knowledge channel; confidence from 1 to 5
Aspect: BrendaTissueOBO

Genes annotated directly: confidence 4, UniProtKB-RC (321):
Abcf1, Ablim1, Add1, Add2, Afap1l1, Agps, Akap12, Akt1s1, Als2, Amer2, Amph, Anks1, Apba2, Appl1, Arfgef3, Arhgap12, Arhgap39, Arhgef7, Armc10, Arvcf, Aspscr1, Atg14, Atxn3, Aven, Bcl7c,
Bin1, Brwd1, Bzw2, Camkv, Camsap2, Casp3, Ccar2, Ccdc25, Ccdc88a, Ccdc97, Cdc23, Cdc42ep1, Cdc42ep3, Cdca7, Cdk11b, Cdkn2b, Cdr2, Cep41, Chmp3, Chmp7, Chrac1, Clasp1, Clasp2, Clip1, Cnksr2,
Cnot12, Cobl, Crk, Crkl, Crmp1, Cry1, Cstpp1, Ctnna2, Ctnnd2, Ctr9, Cttnbp2nl, Dab1, Dbn1, Dclk1, Dctn2, Dcx, Ddx42, Dlgap4, Dmap1, Dmtn, Dpysl2, Dpysl3, Dync1li1, Eef1b2, Ehbp1,
Ehd2, Eif3b, Eif3g, Eif4b, Eif4enif1, Eif4g2, Eif5, Eif5b, Enah, Enam, Epb41l1, Epb41l3, Epha2, Epn1, Epn2, Esam, Exoc8, Fat4, Fez1, Fnip1, Frmd4a, Frmd6, G3bp1, G3bp2, Gap43,
Gatad2b, Gcfc2, Gdnf, Glcci1, Gmip, Gprin1, Gpsm1, Grb10, Grsf1, Gsk3b, Gtpbp1, Hacd3, Hdgf, Hdgfl2, Hmgcs1, Hnrnpc, Hnrnpm, Hsp90ab1, Hsph1, Htatsf1, Huwe1, Igf2bp3, Irf2bpl, Itih2, Itsn1,
Kansl1, Kctd12, Kctd15, Kdm6a, Kif21b, Kif2a, Kif3a, Klc4, Lamtor1, Lbh, Lnpk, Lrba, Macf1, Madd, Map1b, Map2, Map4, Map4k4, Mapk8, Mapt, Marcks, Marcksl1, Mbp, Mcf2l, Mcm2,
Mcoln1, Mcrs1, Mfap1a, Mfap1b, Minar2, Mmp17, Mpp2, Mtss2, Mxra7, Mybbp1a, Myo5a, Naca, Nap1l1, Nav1, Ncam1, Nck2, Nectin1, Nefm, Nek1, Nek3, Nelfb, Nelfe, Nes, Neurl1a, Nfia,
Nfib, Nfix, Nrbp1, Nsun2, Ntn1, Nucks1, Nudt10, Nudt11, Nufip2, Oga, Oxsr1, Pabir1, Pak1, Pak4, Palm, Pard6a, Pcm1, Pcyt1b, Pdcd5, Pde1b, Pdpk1, Pds5b, Pelp1, Phax, Pitpnc1,
Pkig, Pkn1, Plch2, Plcl2, Pld2, Plppr1, Plxna3, Plxna4, Polr1g, Ppp1r2, Ppp6r2, Ppp6r3, Prkar1a, Prkce, Prkx, Psd3, Psen1, Psmd4, Ptbp2, Ptges3, Ptpn12, Ptprn2, Pwp1, R3hdm2, Ranbp10,
Rangap1, Rbm10, Reep1, Retreg2, Rnmt, Rpap1, Rpl22l1, Rplp0, Rplp2, Rprd1b, Rps10, Rps17, Rps6ka2, Rptor, Rtn2, Rtn4, Saal1, Sall2, Samd14, Scrib, Sema4c, Septin5, Serbp1, Sfr1, Sgip1,
Sik3, Sim1, Sin3a, Sirt2, Skor2, Sla, Smap2, Smarcc2, Smn1, Snap91, Snn, Snrnp70, Sox11, Sox4, Spast, Sptbn1, Sqstm1, Srcin1, Srgap3, Srpk1, Srrm1, Srrm2, Srrt, Ssh2, Stk11,
Stk4, Stmn1, Stmn3, Strip1, Strn4, Stx7, Sybu, Syn1, Syncrip, Tbc1d15, Tcof1, Telo2, Terf2ip, Tfip11, Tle3, Tmcc1, Tmem200a, Tmem230, Tnpo3, Tpd52l2, Trim28, Tsen2, Ube4b, Ubqln2, Ubxn1,
Ubxn2b, Ubxn7, Usp10, Usp20, Usp34, Usp47, Usp5, Usp8, Vamp4, Vim, Vipas39, Wapl, Wdfy1, Wwox, Xpa, Yap1, Ybx1, Ywhaz, Zc3hc1, Zfand2b, Zfp830

Term: embryonic brain
Identifier: BTO:0004726
Parent terms: is a brain; part of embryo
